GO term: malonyl-CoA biosynthetic process
Species: Sus scrofa
Database: Gene Ontology annotations
Description: The chemical reactions and pathways resulting in the formation of malonyl-CoA, the S-malonyl derivative of coenzyme A.
Identifier: GO:2001295
Synonyms: malonyl-CoA anabolism; malonyl-CoA biosynthesis; malonyl-CoA formation; malonyl-CoA synthesis
Parent terms: is a acyl-CoA biosynthetic process; is a malonyl-CoA metabolic process
Aspect: biological process
Evidence codes: IEA electronic annotation

Genes annotated directly (3):
- ACLY (ATP citrate lyase): involved in, IEA
- ACACA (acetyl-CoA carboxylase alpha): involved in, IEA
- ACACB (acetyl-CoA carboxylase beta): involved in, IEA
